pyrimidine nucleoside metabolic process
Homo sapiens, Gene Ontology annotations

The chemical reactions and pathways involving any pyrimidine nucleoside, one of a family of organic molecules consisting of a pyrimidine base covalently bonded to ribose (a ribonucleoside) or deoxyribose (a deoxyribonucleoside).

Identifier: GO:0006213
Synonyms: pyrimidine nucleoside metabolism
Parent terms: is a nucleoside metabolic process; is a pyrimidine-containing compound metabolic process
Child terms with annotated genes: pyrimidine deoxyribonucleoside metabolic process (5); pyrimidine ribonucleoside metabolic process (3); pyrimidine nucleoside biosynthetic process (7); pyrimidine nucleoside catabolic process (4)
Aspect: biological process
Evidence codes: IDA direct assay; IEA electronic annotation; IMP mutant phenotype; NAS non-traceable author statement; TAS traceable author statement

Genes annotated directly (3):
- NT5C3A (5'-nucleotidase, cytosolic IIIA): involved in, NAS PMID:10942414
- ERH (ERH mRNA splicing and mitosis factor): involved in, TAS PMID:8786099
- TYMP (thymidine phosphorylase): involved in, IDA PMID:1590793; IMP (occurs in leukocyte) PMID:9924029; IEA

Further genes annotated to more specific terms (10):
UCKL1 DTYMK TK2 DHFR2 UPB1 UPP2 CAD UPP1 TK1 CDA
